Organism: Xenopus laevis
Source: Alliance of Genome Resources disease annotations
Evidence codes: IEA electronic annotation

Associated genes (1):
- casr.S (calcium-sensing receptor S homeolog): implicated via orthology, IEA based on CASR (Hsa)

Further genes annotated to more specific terms (2):
- gna11.L (guanine nucleotide binding protein (G protein), alpha 11 (Gq class) L homeolog)
- gna11.S (guanine nucleotide binding protein (G protein), alpha 11 (Gq class) S homeolog)

Disease: autosomal dominant hypocalcemia
A metal metabolism disorder characterized by autosomal dominant inheritance of variable degrees of hypocalcemia with normal to low levels of parathyroid hormone.
Identifier: DOID:0090109
Synonyms: HYPOC
Parent terms: is a autosomal dominant disease; is a metal metabolism disorder; is a Hypocalcemia
Child terms with annotated genes: autosomal dominant hypocalcemia 1 (1); autosomal dominant hypocalcemia 2 (2)
